HSFY2 (heat shock transcription factor Y-linked 2)
Homo sapiens, ChEA3 tissue library, cervix

Content: genes co-expressed with the factor in samples of this tissue

Co-expressed genes (300):
RP11-613H2.1, HCG22, PARP4P3, FAM238A, LINC02572, SAA2-SAA4, OR52V1P, RP4-809F18.1, SIGLEC17P, AC130709.1, AC131097.4, RNF186, AC016582.2, MYBPC1, GRIFIN, RP11-404P21.9, RP11-1036E20.7, TSSK1B, PNOC, CRNN, OR5BT1P, PRAC2, TRGV1, RP11-231C14.6, PDE4DIPP4,
PRSS51, AC055876.1, GOLGA8M, CEACAM20, CYP4F24P, IGKJ2, PGAM2, RP11-369J21.13, MS4A15, RP11-402G3.5, OR7E101P, FAM3D, GPAA1P1, RSU1P3, PRSS2, RP11-382B18.5, RP11-65B7.2, RP11-182J1.14, CADM3, RFLNA, PGBD4P3, RP11-166N6.3, LDC1P, GPR79P, H3P4,
REG3A, ANTXRLP1, BMS1P21, ZNF727, CSPG4P5, ACSM5P1, MRPL35P3, RP11-15B24.3, PFN1P10, RP11-206L10.8, MGAM2, CTD-2285G11.1, GUCY2C, FAM90A1, DSG1, MUC22, DEFB109D, CTD-2666L21.1, SYT14P1, CFAP99, PFN1P3, NUS1P2, H3-7, RAB44, IGKJ1,
YWHAEP7, SPDYE18, RP11-74M13.5, RP11-236F9.2, AC096579.13, RP11-141C7.2, RP11-403P17.5, CCDC196, PFN1P4, RP11-522B15.6, NRXN1, HMGN2P15, LINC02881, AC023908.1, AC005779.2, TMEM191B, SMIM10L2A, MYCN, IDSP1, ACSM1, AC144568.4, UGT2A3, SIGLEC6, HMGB1P35, RP5-937E21.8,
MRPL42P4, ADH1C, FEZF2, OR5AH1P, CCDC179, CDR1, RP11-505K9.4, DEFB109A, RP11-885B4.2, FXYD6-FXYD2, FIGNL2, IGHE, ENPP7P2, TRBV27, RP11-96C23.11, RP11-574E24.3, KRTDAP, CYP4F25P, PTP4A1P6, ZNF705A, TDH, DEFB109B, RP11-266K4.1, AC004381.8, RNY4P13,
AL365273.1, RP11-433C9.3, OR5BK1P, ITLN2, ACR, MUC3A, RP11-301M17.1, ADH1A, NTF3, RP11-508N22.9, UBE2Q2P6, MIPEPP3, INHCAP, OR2A1, RP11-294C11.9, NKX6-2, ACSM5, FXYD2, CH17-385C13.2, UGT2B7, RP11-506K19.1, ADAD2, FAM90A2P, UBE2Q2P11, PPP1R2P2,
UBE2Q2P16, RBBP4P2, C3orf85, AC213203.1, PFN1P8, RP11-23J9.7, RP11-741G21.1, ADAM20P1, SSPOP, PAH, SHISA6, FOXS1, ANKFN1, PKHD1L1, KRT1, RP13-33H18.1, RAB40AL, MUCL3, PLAC9, DLGAP2, LILRP2, RP11-343C2.7, CLDN34, RP11-123K3.4, FAM86FP,
TMEM238L, DPYS, LRCOL1, RP11-73B2.6, CTD-2547E10.6, RP11-403I13.9, TBC1D26, RP11-481L19.3, BP-2171C21.2, CFAP47, RP11-303G3.6, CRHBP, CTD-2207L17.1, CTC-250P20.2, RP11-113C12.4, RTL1, TAS2R12P, CTD-2313N18.7, GCSHP3, FOXD3, GS1-259H13.13, IGKJ4, SCGB2A2, KRTAP5-2, CTD-2104P17.1,
HMGN2P38, LCE3D, WEE2, CALCB, HMGN2P35, FAM91A3P, KCNK4, FMO2, SPINK7, RP11-848G14.2, TEX26, CDX1, RP11-844P9.2, RP11-119J18.1, RP1-131F15.2, AC007875.2, ADAMTS19, STAB2, RP11-98L12.2, CALML3, PDZK1P1, ERICH6, RASA4DP, TTC36, TUBA3D,
PFN1P6, IFITM4P, ANKRD62P1, KIF28P, RP11-403I13.4, CAPN3, IGKJ3, GLUD1P2, ABCB1, TRIM26BP, AKAP17BP, PPP1R2P1, RP11-58C22.1, MTTP, RP11-322N21.2, RP11-690I21.3, AF011889.5, RP11-1223D19.1, RP13-210D15.4, RP11-481L19.2, RP11-132M7.2, TPBGL, ACOT6, ALDH3B2, SRD5A2,
TMC3, SMURF2P1, RP11-17M15.2, RP11-478C6.2, ERLEC1P1, RP11-307N16.6, THBS4, AC090958.5, RP11-81A22.5, RP11-144C15.1, VWFP1, BMS1P7, TRGV2, GLUD1P6, CKS1BP7, RP11-472I20.5, TSPEAR, AC009120.3, FXYD6, CTB-16J4.1, RPL13, RP11-100G15.10, RP11-986G18.3, CH17-13I23.3, FAM90A12,
ACSM4, BLID, ARSL, RPS21P4, PPP1R2B, RP11-1223D19.2, AC244489.1, CYP2G1P, RPSAP41, ENDOU, PLGLB2, RP11-848P1.9, RP11-343C2.9, ADGRF5, CA3, RP11-262H14.11, AC093724.2, SNX18P26, IQUB, RP11-211N8.3, TPTE2, RP11-294C11.3, RP11-340E6.1, RAB6C-AS1, RP11-475I24.9
